# inflammatory poikiloderma with hair abnormalities and acral keratoses

Organism: Rattus norvegicus
Source: Rat Genome Database disease ontology annotations
Evidence codes: ISO sequence orthology

A skin disease characterized by mottled hyper- and hypopigmentation of the skin, sparse scalp hair and eyelashes, sparse or absent eyebrows, and palmoplantar keratoses that has material basis in homozygous mutation in the LTV1 gene on chromosome 6q24.2.

Genes annotated directly (1):
- Ltv1 (LTV1 ribosome biogenesis factor): ISO from ClinVar; ISO from OMIM

Identifier: DOID:0070510
Synonyms: IPHAK; LIPHAK; LIPHAK syndrome
Parent terms: is a autosomal recessive disease; is a pigmentation disease; is a palmoplantar keratosis; is a hair disease; is a Skin Abnormalities
